# GOMF_ARACHIDONATE_14_15_EPOXYGENASE_ACTIVITY

Organism: Homo sapiens
Source: MSigDB 2026.2.Hs, GO molecular function

arachidonate 14,15-epoxygenase activity

Members (10):
- CYP2J2 (cytochrome P450 family 2 subfamily J member 2)
- CYP2C19 (cytochrome P450 family 2 subfamily C member 19)
- CYP2C9 (cytochrome P450 family 2 subfamily C member 9)
- CYP4Z1 (cytochrome P450 family 4 subfamily Z member 1)
- CYP1A2 (cytochrome P450 family 1 subfamily A member 2)
- CYP1B1 (cytochrome P450 family 1 subfamily B member 1)
- CYP2C8 (cytochrome P450 family 2 subfamily C member 8)
- CYP2D6 (cytochrome P450 family 2 subfamily D member 6 (gene/pseudogene))
- CYP1A1 (cytochrome P450 family 1 subfamily A member 1)
- CYP3A4 (cytochrome P450 family 3 subfamily A member 4)

Exact source: GO:0008404
